openangle
Homo sapiens, Harmonizome dataset GeneRIF Biological Term Annotations

Set type: biological term
Association: gene-biological term associations from literature-supported statements describing functions of genes
Measurement: association by literature curation

Genes (69):
ABCA1, ACE, ADRB1, ADRB2, AFAP1, APOE, AQP1, ASB10, ATOH7, BMP4, CAV1, CAV2, CDKN1A, CDKN2B, CDKN2B-AS1, CNTNAP4, COCH, CPNE1, CYP1B1, DEFB4A, EFEMP1, ELN, EPO, ESR1, ESR2,
FNDC3B, FOXC1, GLC1C, GMDS, GSTM1, GSTT1, HAMP, IL1RN, IL6, LDLR, LOXL1, MMP1, MMP2, MMP9, MTHFR, MUTYH, MYOC, NOS3, NTF4, NTM, NTRK2, OGG1, OPA1, OPTC, OPTN,
PON1, SEC14L2, SERPINE1, SIX1, SLC23A2, SLC4A10, SPARC, SPP1, TAP1, TAP2, TGFB2, TMCO1, TNF, TP53, TRPC6, VAV2, VAV3, WDR36, XRCC1
